Organism: Homo sapiens
Source: Enrichr library Reactome 2022
Set type: genes taking part in a curated pathway
Resource: https://reactome.org/download-data

Genes (9):
GTPBP3, HSD17B10, MTO1, PRORP, PUS1, TRIT1, TRMT10C, TRMT61B, TRMU

Set: tRNA Modification In Mitochondrion R-HSA-6787450
